# PMC7403357-41598 2020 69735 MOESM4 ESM.xlsx-24h AV Genes Sig-FOSL1 Is A Novel Mediator Of Endotoxin Lipopolysaccharide-Induced Pulmonary Angiogenic Signaling FOSL1

Organism: Homo sapiens
Source: Enrichr library Rummagene transcription factors
Set type: gene sets mined from supplementary tables of open-access papers
Resource: https://rummagene.com/

Genes (243):
PTPRJ, ENPP2, SPRY2, GADD45A, BMPER, NR4A2, SEMA3E, TLR3, TEK, ARG1, GJC1, CSF1R, ANXA1, PIK3CG, CHI3L1, APLN, PML, PLA2G4A, FAS, CCR2, SHROOM2, HLA-DQB2, NCF1C, MDK, NCK1,
SEMA3F, BIRC5, AIF1, FBLN1, PIK3R6, OSM, C5AR1, CCR5, CCL2, THBS2, CSF2, EPAS1, CMA1, ANGPTL2, HCK, VASH1, PTH1R, NDP, ODC1, RHOG, RND1, FGF18, LTB4R, ECT2, IL18,
CXCR2, PYHIN1, WNT2, SEMA4D, PTPN6, ADAM8, GPC3, PLAUR, CEACAM5, CCN2, ZFPM2, KCNMA1, PSG6, MAPKAPK2, HAS2, XDH, NOG, PTK2B, CAMP, ITGAM, RSPO3, MYL7, C6, SMO, PLA2G7,
THY1, CSF1, CSK, PSG3, S1PR4, RAC2, C3, PROK2, ENPEP, FBLN2, S100A8, SCARB1, DCN, CXCL10, ISM1, SYK, FES, LCN2, SERPINA3, CCN1, NRCAM, CEACAM7, IL33, TNC, PSAP,
CSF2RB, FGR, SEMA4A, C3AR1, IGF1, WNT11, ITGB3, MAN2B1, EPHB1, HPR, PDE2A, SPINK5, BTG1, MNDA, IRX1, SEMA3B, IL1B, SPRY4, CCNE1, HS6ST2, WARS1, NTRK2, HLA-DQB1, GPX1, PXN,
HP, ERAP1, CASP8, RNF213, S1PR5, CTSS, TNFRSF1A, STAT3, CFB, PSG9, SLPI, KCNJ2, PSG8, EPHX2, DGKA, PLAU, H2AX, EMP3, CRYAB, LRG1, CHD7, EDNRB, EFEMP2, GJA4, STAT1,
CD82, CCND1, HIF3A, KIT, CCBE1, FERMT3, CCL5, EHD3, MERTK, NELL1, PTN, ADAMTS8, RNH1, PTAFR, LGALS3, PGF, PKM, MMP9, ITGB2, HMGB2, NCF1, DYNC2H1, PRKCD, MMP13, LAMA1,
ANPEP, IL18BP, ALOX12, IL4R, TGM2, MMP8, MYH10, LGALS1, FBLN5, TUBB6, NOTCH2, TRPC6, IL15, PRICKLE1, CXCR4, COL18A1, FHL2, TNF, CEACAM1, POR, CEACAM6, S100A9, SELL, ROBO1, PAK1,
CD44, G6PD, FZD4, EGFL6, CYBB, CYP4F3, SEMA6B, C1QA, GPC1, MMP12, GRN, SNAI2, PSG4, PIM1, IL6R, GSN, TLR2, SMOC2, PSG7, GREM1, COL1A2, STXBP2, TNFSF10, CTSB, PSG1,
VASH2, PRKCB, PROX1, COL1A1, NFE2L2, VEGFD, GLRX, ATP5IF1, LOXL2, JAM3, IL1RN, PSEN2, DDAH1, SCGB3A1, NCF1B, CASP1, TWIST1, CAPN1

Study: PMC7403357
